Joubert syndrome 32
Xenopus tropicalis, Alliance of Genome Resources disease annotations

A Joubert syndrome that has material basis in homozygous mutation in the SUFU gene on chromosome 10q24.

Identifier: DOID:0080278
Synonyms: JBTS32
Parent terms: is a Joubert syndrome
Evidence codes: IEA electronic annotation

Associated genes (1):
- sufu (SUFU negative regulator of hedgehog signaling): implicated via orthology, IEA based on SUFU (Hsa)
